Organism: Homo sapiens
Source: Harmonizome dataset Pathway Commons Protein-Protein Interactions
Set type: interacting protein
Association: protein-protein associations from low-throughput or high-throughput protein-protein interaction data
Measurement: association by data aggregation

Genes (880):
DCTN2, ATP6V1H, AURKA, HCFC1, SRP72, SYK, BET1, ERGIC3, DGKK, NUDT4, ACOT11, PSAP, ZW10, PLS1, SCYL1, FRMPD3, LRCH4, ATP6V1C1, ARL1, AHNAK, BNIP1, RAB3GAP2, SMAD4, MAP2K4, PIK3R1,
YKT6, LEMD3, VASP, MYH15, MYOF, WDFY1, VSNL1, CIB1, NIPSNAP1, ITGB1, ARL15, PKN2, PACSIN2, BCCIP, SKP1, UCK2, STARD7, CLIC1, TGFBRAP1, EPS8L3, BLOC1S4, YIF1A, STX3, TP53BP2, MAP2K2,
RHOF, MAPKAPK3, PTPN9, CSNK1A1, ITGB4, CACYBP, ERLIN2, PHB1, SFT2D3, BAZ1B, PRKDC, VTA1, MAP2K3, MAPK8, CNKSR2, SNX17, ATP6V1C2, VPS39, GALC, HSPD1, DNM2, ADRM1, LBR, PHLDA3, CUL3,
PRDX2, IQGAP2, FGD3, STAT3, DCTN3, CKAP5, ETHE1, PARK7, RIF1, RGL4, IPCEF1, HOOK2, GDI2, TAOK3, CDC42SE2, PRKAB1, CXCR4, TBC1D17, ROCK1, ANXA3, PRAF2, CNPY3, PGAM5, PDCD4, ATR,
SCAMP2, VAPB, ANXA9, SLC25A5, EIF2B1, CLPB, PPT1, VPS16, STAM, SRC, SEPTIN2, EIF2B2, HIP1, RAB6A, ITPK1, CDK11A, KHDRBS1, EIF2D, STX12, TPD52L2, PIK3R4, PHGDH, ANXA5, PPP2CA, RABL2A,
SEL1L, VAC14, CTSA, COMMD3, SNX7, PPM1B, TMEM33, STX5, STRN3, PLEKHA2, ZFPL1, ATG7, BLOC1S6, PIN1, SNAP29, MON2, MAD2L1, LRBA, SLC25A1, ERGIC2, TNFAIP8, EIF2B4, RAP1GDS1, ARF4, DUSP23,
TM9SF1, SH3GLB1, CALM1, STAT1, SCAMP4, ARFGEF2, SACM1L, PPM1A, EXOC5, KLC1, LRRC59, ANKRD11, LRPPRC, MOSPD2, SEC61G, RRAS2, AKT1S1, DNM1L, LGR5, CHD3, PPP2R1B, MAPK13, NAPG, SYNJ2BP, ASPSCR1,
ARL5A, DYNC1LI2, ARFGEF1, AP1M2, TAGLN2, TFRC, USO1, ELMO3, NRBP1, CSE1L, ATG3, ERLIN1, ARAP1, PLEKHH1, ACTN4, MAPK11, FLII, EXOC1, GCN1, RAB19, SNPH, VPS18, USP8, PLEKHA7, CPT1A,
STEAP3, LIN7C, DOCK5, PPP1R9B, RPN2, KNTC1, RIC8A, SEC61A1, SNX27, TMEM109, ASAH1, RPS6KA1, ARL2, UBE2N, CYFIP1, RALBP1, KIF4A, USP33, VPS26A, GRTP1, VAV2, DIDO1, SEC23A, TXLNA, SMC2,
ATP6V1D, PLLP, RAB2A, XPO4, SH2D3A, NF2, SEPTIN10, G6PD, MAPK9, PGAM1, RAP2A, LMO7, TRAPPC4, RAB34, AP3M1, SFXN1, NAAA, PTK2, STOML2, SLC30A9, ARHGAP35, FNTA, LAMP2, CHMP4B, CHMP5,
TELO2, NSMCE3, MCM2, SCFD2, TPX2, ERAP1, TAOK1, WASHC4, UBC, SEC61B, GADD45GIP1, ARFRP1, GOSR2, LSG1, SEPTIN8, ILK, MYO6, SMC1A, MYO5A, VPS52, TRIM24, SCAMP3, MAPRE1, RAC2, NUDC,
ARF3, RRAS, FLNB, ARHGAP1, ERBB3, SNTB2, GAA, SDF4, STXBP5, LGMN, RABL6, PIK3C2B, SEPTIN11, SEPTIN14, WLS, RAB5C, FLOT1, MYH14, RB1, HOOK1, PTGES2, NEDD1, B3GAT3, MCM3, GNAQ,
RAB3GAP1, MVB12A, ATP6V0C, SCAMP1, ARHGEF1, ANXA11, PLIN3, COG4, AKT1, PHB2, KIF1A, RAB13, POTEE, SFT2D2, TMOD2, USE1, ADAP1, VPS33B, MYO1E, DYNC1LI1, AGK, RALGAPA2, CANX, FAR2, MPV17,
TMED10, HLA-B, SSRP1, GOPC, EPCAM, RPS6KA3, SNX2, RABL3, AP1S1, ARHGEF10L, ARL8A, TLN1, TSC2, PTPN1, BLOC1S2, DYNLRB1, XPO1, HAUS3, OSBPL11, ATP6V0D1, VPS45, CDC42BPG, CPNE3, RAN, VPS28,
STK38, ERBIN, ACSL3, ADAM10, EPB41L5, VPS36, TBC1D1, NEK6, SNAPIN, CTNND1, ANAPC7, ARAF, SCFD1, EEF2, RAB8B, HDAC1, RALGAPB, PITPNB, CCDC50, EHD1, NIBAN2, PHLDA2, SEC31A, KIF20B, HLA-C,
USP9X, CLN5, STX18, MYH4, WASHC2A, AP2A2, RAB11A, SMC4, SLC25A33, CHMP1A, MOB1B, NONO, GRB2, TBC1D4, STAT5A, STARD5, DGKQ, RAB20, CHMP2A, ACP1, EPS8L2, GAPDH, DTNBP1, AP1G1, BAIAP2,
EXOC3, RABAC1, TBC1D15, RHOG, ESYT1, KIF2A, HLA-H, GOLIM4, SH3GL2, CNN2, LANCL1, EXOC6B, TUBGCP2, NDUFS6, TRRAP, ARAP3, RTN3, NACA, RACK1, PDCD6, RASL11A, NAA15, DSTN, LDHA, ARHGAP8,
GOSR1, SNX9, VIPAS39, COPB1, MAPK3, HSDL2, HSD17B4, PRDX1, STX4, CEP43, RAB10, RSF1, SNX3, DYNC1H1, AP1B1, ACADVL, PPP4R3A, AGPS, CADPS2, EXOC2, IQGAP3, CYTH2, BLOC1S1, RAB35, PMF1,
CLTC, SIGMAR1, MYH8, PCYOX1, XPO7, PIH1D2, VPS11, ARF1, ARF5, CAB39, ATP6V1B2, MYH3, LRPAP1, MAP1S, ABI1, WASHC5, NSF, PTK2B, PKM, LAMTOR3, EXOC7, RAB23, ERGIC1, RSU1, IST1,
TXLNG, GM2A, TNK1, GTPBP1, GRIPAP1, PITPNA, CAPZA1, ECSIT, RAB21, RAB8A, TRIM28, PRKAR2A, RHOA, DTYMK, VPS37B, RBX1, CDK4, PCTP, LSM2, ELAVL1, GNAI1, HLA-A, ZWILCH, WASL, AP2A1,
VAMP3, PPP1CB, COPA, G3BP1, VPS51, HAX1, SPECC1L, TBC1D10B, SHD, CLASP2, URGCP, DYNC1I2, RAB5A, AP2B1, SNX13, SPTBN1, FANCI, LRP10, RAB25, MSLN, ACSF2, NEK9, ATP6V1A, APPL2, PLD2,
NCAPG, KPNB1, PLA2G4A, SYNE2, GOLPH3L, EXOC8, ANXA7, VPS35, MYH2, ABR, CDH1, PIGS, CDC42BPB, CDK1, ANXA4, ACTB, GNAS, ARHGAP17, NRAS, PRKAA1, CYTH1, CDC42, RHOT1, RAB14, EXPH5,
NEU1, UCHL3, RPS6KA4, SMC3, ATM, RAB1A, OSBP, BLOC1S5, CLTA, TSG101, BZW1, RALGPS1, SMAD2, MYO1G, REPS2, ARHGAP18, SNX1, NIPSNAP2, XPOT, BIN1, MARCKSL1, RPN1, CDC5L, STXBP2, TTC39B,
SRP9, STX7, FGD4, FNBP1L, ATP6V1E1, STX16, CNOT9, SNX6, BZW2, DOCK6, IQGAP1, PPP1CA, EHD4, GAPVD1, PSEN1, AP3B1, COG5, DOP1B, JAK1, EGFR, MVP, MYH13, RACGAP1, RABEP1, ARL6IP1,
RAB33B, NCSTN, TLN2, STK39, RIMS1, ARHGEF26, GBF1, SCARB2, LLGL2, HAUS1, VAMP8, CHMP1B, ANXA1, SARNP, ARHGEF2, NAPA, OXSR1, COPG1, CHD4, PLEK2, VRK1, PFKL, GOLGA7, GLYR1, ACSL5,
ALDH1B1, RAC1, VTI1A, ACAP2, PRKCD, PPP5C, DYNLL1, MYH10, SHB, PLEKHA1, MAPK8IP3, RAB43, TJP2, RASSF5, TAP2, RGL2, NKIRAS2, TMED1, BAZ1A, ARF6, TOM1, ATP1A1, PLEKHG3, PPP2R5E, GOLPH3,
PFKP, MTOR, COPB2, SCP2, STRN, VPS29, VPS25, GBA1, AP3D1, TSPAN8, SPC25, VPS4A, SAR1A, GNB1, EPB41L2, CSNK1D, MARK2, GOLT1B, CHP1, SNX4, PTP4A1, TJP1, NAGLU, PDCD6IP, EPS8,
PLA2G4B, SELENBP1, OSBPL8, ZC3H15, PLEKHA5, CLCN7, ILF3, OSBPL3, SNF8, EXOC4, MAPK14, EXOC6, SLC25A24, HTT, GNAI2, COPZ1, ARCN1, RHEB, GNAI3, GNPAT, RANGAP1, ZFYVE1, NUP50, RAB11B, CDC23,
SEPTIN9, NF1, TMOD3, CFL1, RAB17, DIAPH1, SLC25A3, RUFY1, STAT6, PTPN6, CXCL12, KRAS, RIN1, MYO18A, FASN, LYN, PLD1, LAMP1, SRPK1, WDFY3, DOCK1, ZWINT, KIF5B, BCAP29, DNMBP,
CPLX1, CENPV, KIFC1, REPS1, SGPL1, CD9, AIDA, TTI1, NSDHL, PDS5B, SNX8, WASH2P, ANXA2, TEC, HSPA1B, OSBPL10, SNX14, CYTH3, KLC4, VPS4B, TPD52, USH1C, VAPA, TPM3, ARL8B,
RPS6KA5, MX1, CUX1, RAB18, SEC22B, SNX5, EPHA2, AIP, CDIPT, CTCF, TRAPPC3, PPP2R2A, GIGYF2, STAT5B, PDS5A, TTC19, ACBD5, MYH7, IRF9, RAB9A, GNA11, KLC2, SH3BP1, STAG1, SCCPDH,
CHMP6, STAMBPL1, DRG1, TAP1, RAP1A, SH3GLB2, RHOQ, STX17, FLNA, CPNE1, PLEKHF2, UNC93B1, RAB7A, HADHA, CHEK1, GSK3B, RAP2B, CALR, COPE, SGK3, DST, VPS33A, FERMT1, CCND1, MYH9,
LGALS4, SEPTIN7, MAPKAPK2, MYH1, MAPK1, RHOT2, UHRF1, DUSP3, SNX15, VAMP7, FDFT1, ATP6V1G1, CSNK2A2, CASK, STARD10, PLEC, RALGDS, TBC1D9B, RAB1B, C2CD5, SWAP70, RANBP17, PHLDB1, WASF2, STXBP3,
HRAS, MAPK10, PICK1, COG3, AP2M1, HIP1R, ANXA6, PITPNM1, SRP54, CDK5, PRKAG1, RMND1, EIF2B5, ATG5, BCAP31, CTNNB1, PPP1R7, RINT1, CAPZB, TRAPPC5, HGS, ADD1, AP3S1, YBX3, ITGA6,
HADHB, PLCD1, LGALS3, ILKAP, PDZD8, MYH6, SNAP23, ULK3, MYO7B, FIG4, CISD2, SQOR, ADD3, SPTAN1, MAPK7, EPHB2, ECPAS, TSC1, SNX12, GPRC5A, NTPCR, EIF2B3, RANBP1, KIF11, ANKFY1,
RAB5B, RAPGEF4, RALB, FAM3C, RGL1

Gene set: RALA
v-ral simian leukemia viral oncogene homolog A (ras related). The product of this gene belongs to the small GTPase superfamily, Ras family of proteins. GTP-binding proteins mediate the transmembrane signaling initiated by the occupancy of certain cell surface receptors. This gene encodes a low molecular mass ras-like GTP-binding protein that shares about 50% similarity with other ras proteins. [provided by RefSeq, Jul 2008] (NCBI Entrez Gene Database, 5898)
Link: http://www.ncbi.nlm.nih.gov/gene/5898
